Set: PMC7426400-Data Sheet 1.docx-17-BACH1 BACH1
Species: Homo sapiens
Database: Enrichr library Rummagene transcription factors
Study: PMC7426400
Set type: gene sets mined from supplementary tables of open-access papers
Resource: https://rummagene.com/

Genes (11):
TCF7L2, SMARCA4, CREBBP, HDAC2, STAT1, FOXA2, PML, MAX, ELK1, NCOR1, ZNF143
